# BCL11A (BCL11 transcription factor A)

Organism: Homo sapiens
Source: ChEA3 tissue library, circulatory
Content: genes co-expressed with the factor in samples of this tissue

Co-expressed genes (300):
KLRK1, LYPD5, CNDP1, PLD5, CAPN12, IGHVII-20-3, DCD, MEFV, CTD-2521M24.4, BTN3A2, CNR2, MACC1, RP11-451G4.2, GCNT3, CHST5, KCNG4, ZNF333, BACH2, LGI1, RP13-93L13.2, GBP1P1, KCNJ14, TAT, PCDHB1, PHACTR1,
MYO15A, ANKS1B, ZNF99, LRRC19, SYT14, ZNF268, UNGP1, ADD2, GPR35, SLC36A2, ZBTB8B, TTC22, LIN52, TTC39C, RP11-503N18.5, RIC8B, FAM124A, KLHL35, KB-1980E6.2, CCT6B, RPS6KA6, RP11-358L22.2, ARID3A, ADGRD2, ZNF114,
TRIM72, RP11-617J18.1, MOGAT3, PDZD7, SPATA17, GPR157, ELAVL3, CADM1, RP11-15G8.1, HNF4A, AC002429.5, SCYL3, ITPRIPL1, RP11-209M4.1, ZNF121, ETFBKMT, GSDMA, IQCN, AICDA, AC006509.7, IZUMO1, MIXL1, SLC60A2P1, NOG, ARHGEF26,
TBXA2R, DDX25, FAR2P1, PGBD5, B3GAT2, FAM186A, RP1-190J20.2, CCDC158, RP11-354K4.1, SLC35F1, POU2F3, PPM1N, CCNB3P1, ZNF280B, ONECUT3, SIX3, VRK3, MTHFD2P1, PAQR8, BCL2L14, MIX23, PDGFA, SULT1A1, TTLL2, CEPT1,
ZNF835, AMER3, EIF5AP2, RNF222, UBTFL9, RPS13P2, CDKL1, VDAC1P8, PXYLP1, CRIPT, SLC24A2, RP11-365F18.3, RPL23AP87, RP11-113I24.1, PER2, CTC-543D15.1, THRB, SLC25A45, ZNF688, SLC7A9, MARVELD3, APOOL, SUMO4, LRTM1, CTSW,
SLC25A48, ALG14, SLITRK5, MLLT3, FFAR2, OR7E162P, BICDL2, AC000367.1, LLNLF-187D8.1, AP1M1, GJD2, RP5-994D16.11, CELF5, POTEI, CTD-2369P2.10, ADH6, AC013474.4, ANKRD36BP1, RP11-382D8.5, FUT2BP, PHACTR3, CDHR4, GEMIN6, PLEKHS1, MARCHF6,
NCR1, EEF1A1P31, ABC13-47656900H15.1, SLITRK2, PCNX2, PPIL6, NKX3-1, APOBEC3D, PTGES3L, CNEP1R1, WDR36, RP11-154D6.2, RIC3, GRIN2A, RPS3AP46, RP11-34P1.1, GSTO2, TMEM68, PCDHA5, PRRG3, CFAP251, RP1-296G17.3, TCAM1P, ABHD1, FAM76A,
SENP7, GPM6A, RP11-24B13.2, CTC-479C5.12, RP5-1198O20.5, LINC03042, RPSAP36, MTND4P30, ACVR2B, CCDC170, MYO3B, RP11-484L7.1, HMGN2P17, AC019109.1, IAPP, IL5RA, TDRD12, CRB1, CFAP107, RHBG, RIMS2, RP5-928E24.4, RIPPLY3, CRPPA, EFCAB11,
RP11-492D6.3, STPG1, ZDHHC8BP, TLR10, CEP43, CMB9-22P13.1, LCMT2, CICP27, C2orf68, ST8SIA1, PATJ, LYPD4, CIROZ, ZNF284, KCNT1, RASGRP4, AC083899.1, CELF4, TMEM105, RGS16, OR9Q1, PAN3, CCNI2, AC025335.1, HOMER2,
STK31, OR51E2, EIF4E, CACNA1A, DCLRE1C, RP11-629F19.1, RP11-286N22.8, AC073055.2, CEACAM22P, IBA57, Z97634.3, C10orf67, NEK8, GRM3, UQCRHL, MS4A10, ARF6, PPM1K, LUZP2, BCDIN3D, DLX6, RP11-339B9.1, C1orf167, SCUBE1, CNOT9,
DCAKD, RP11-231P20.2, GGT6, FZD5, KLK11, SKIDA1, GCM1, RP11-480I12.9, UBTFL11, CHDH, DCAF4L1, PNPLA1, SYT12, UPK3BL1, NR6A1, RAD52, PRRT2, NCMAP, RP11-687F6.4, ARX, TSLIG3C, CYP1A2, ASB8, LILRA5, RRN3P3,
SRARP, METTL2A, C19orf67, LDLRAD1, LRRC4C, LIPH, KCNJ3, SLC3A1, CTD-2192J16.17, TCTN2, EML6, CNNM2, EIF3EP2, CTB-159G17.3, PTAFR, RP11-58E21.1, CCR4, SWSAP1, CA5A, ZC3HAV1, ABC7-42418200C9.1, OLA1P2, MARCKSL1P2, PEAK3, ADAM29
